SGSM1 (Homo sapiens): relations recorded in curated interaction databases

SGSM1 interacts with ABCB10 (BioGRID) [PMID 33961781]; ACADVL (BioGRID) [PMID 33961781]; APP (IntAct) [PMID 32814053]; ATN1 (IntAct) [PMID 32814053]; ATXN1 (IntAct) [PMID 32814053]; CETN1 (IntAct/BioGRID) [PMID 25416956, 28514442, 31515488, 32296183, 33961781]; CETN2 (IntAct/BioGRID) [PMID 25416956, 32296183, 33961781, 35271311]; CETN3 (IntAct/BioGRID) [PMID 25416956, 32296183, 33961781]; CRYAA (IntAct) [PMID 32814053]; DNM2 (IntAct) [PMID 32814053]; F13A1 (IntAct) [PMID 32814053]; GIPC1 (IntAct) [PMID 32814053]; HNRNPL (BioGRID) [PMID 28611215]; HTT (IntAct) [PMID 32814053]; NDUFS5 (IntAct) [PMID 32814053]; OCIAD1 (BioGRID) [PMID 33961781]; OPTN (IntAct) [PMID 32814053]; PDGFRL (BioGRID) [PMID 33961781]; PIP4P2 (BioGRID) [PMID 33961781]; PRKN (IntAct) [PMID 32814053]; PSEN1 (IntAct) [PMID 32814053]; PSEN2 (IntAct) [PMID 32814053]; RANBP3 (BioGRID) [PMID 33961781]; RNF123 (BioGRID) [PMID 29676528]; SMN1 (IntAct) [PMID 32814053].
SGSM1 interacts with SMN2 (IntAct) [PMID 32814053]; SNCA (IntAct) [PMID 32814053]; SOD1 (IntAct) [PMID 32814053].